microRNA set: positive regulation of DNA-templated transcription (GO:0045893) (part 2 of 2)
Species: Homo sapiens
Database: miEAA, GO Annotations indirect mature

microRNAs, continued:
hsa-miR-4733-5p hsa-miR-4734 hsa-miR-4735-3p hsa-miR-4735-5p hsa-miR-4736 hsa-miR-4738-3p hsa-miR-4738-5p hsa-miR-4739 hsa-miR-4740-3p hsa-miR-4741 hsa-miR-4742-3p hsa-miR-4742-5p hsa-miR-4743-3p hsa-miR-4743-5p hsa-miR-4744 hsa-miR-4745-3p hsa-miR-4745-5p hsa-miR-4746-3p hsa-miR-4746-5p hsa-miR-4747-3p hsa-miR-4747-5p hsa-miR-4748 hsa-miR-4749-3p hsa-miR-4749-5p hsa-miR-4750-3p
hsa-miR-4750-5p hsa-miR-4751 hsa-miR-4752 hsa-miR-4753-3p hsa-miR-4753-5p hsa-miR-4754 hsa-miR-4755-3p hsa-miR-4755-5p hsa-miR-4756-3p hsa-miR-4756-5p hsa-miR-4757-3p hsa-miR-4757-5p hsa-miR-4758-3p hsa-miR-4758-5p hsa-miR-4760-3p hsa-miR-4760-5p hsa-miR-4761-3p hsa-miR-4761-5p hsa-miR-4762-3p hsa-miR-4762-5p hsa-miR-4763-3p hsa-miR-4763-5p hsa-miR-4764-3p hsa-miR-4764-5p hsa-miR-4765
hsa-miR-4766-3p hsa-miR-4766-5p hsa-miR-4767 hsa-miR-4768-3p hsa-miR-4768-5p hsa-miR-4769-3p hsa-miR-4769-5p hsa-miR-4770 hsa-miR-4771 hsa-miR-4772-3p hsa-miR-4772-5p hsa-miR-4773 hsa-miR-4774-3p hsa-miR-4774-5p hsa-miR-4775 hsa-miR-4776-3p hsa-miR-4776-5p hsa-miR-4777-3p hsa-miR-4777-5p hsa-miR-4778-3p hsa-miR-4778-5p hsa-miR-4779 hsa-miR-4780 hsa-miR-4781-3p hsa-miR-4781-5p
hsa-miR-4782-3p hsa-miR-4782-5p hsa-miR-4783-5p hsa-miR-4784 hsa-miR-4785 hsa-miR-4786-3p hsa-miR-4786-5p hsa-miR-4787-5p hsa-miR-4789-3p hsa-miR-4789-5p hsa-miR-4790-3p hsa-miR-4790-5p hsa-miR-4793-3p hsa-miR-4793-5p hsa-miR-4794 hsa-miR-4795-3p hsa-miR-4795-5p hsa-miR-4796-3p hsa-miR-4797-3p hsa-miR-4797-5p hsa-miR-4798-5p hsa-miR-4799-3p hsa-miR-4799-5p hsa-miR-4800-3p hsa-miR-4800-5p
hsa-miR-4801 hsa-miR-4802-3p hsa-miR-4802-5p hsa-miR-4803 hsa-miR-4804-3p hsa-miR-483-3p hsa-miR-483-5p hsa-miR-484 hsa-miR-485-3p hsa-miR-485-5p hsa-miR-486-3p hsa-miR-486-5p hsa-miR-487a-3p hsa-miR-487a-5p hsa-miR-487b-3p hsa-miR-487b-5p hsa-miR-488-3p hsa-miR-488-5p hsa-miR-489-3p hsa-miR-490-3p hsa-miR-490-5p hsa-miR-491-3p hsa-miR-491-5p hsa-miR-492 hsa-miR-493-3p
hsa-miR-493-5p hsa-miR-494-3p hsa-miR-495-3p hsa-miR-495-5p hsa-miR-496 hsa-miR-497-3p hsa-miR-497-5p hsa-miR-498-5p hsa-miR-4999-3p hsa-miR-4999-5p hsa-miR-499a-3p hsa-miR-499a-5p hsa-miR-499b-3p hsa-miR-499b-5p hsa-miR-5000-3p hsa-miR-5000-5p hsa-miR-5001-3p hsa-miR-5001-5p hsa-miR-5002-3p hsa-miR-5002-5p hsa-miR-5003-3p hsa-miR-5003-5p hsa-miR-5004-3p hsa-miR-5004-5p hsa-miR-5006-3p
hsa-miR-5006-5p hsa-miR-5007-3p hsa-miR-5007-5p hsa-miR-5008-3p hsa-miR-5008-5p hsa-miR-5009-3p hsa-miR-5009-5p hsa-miR-500a-3p hsa-miR-500a-5p hsa-miR-500b-3p hsa-miR-500b-5p hsa-miR-501-3p hsa-miR-501-5p hsa-miR-5010-3p hsa-miR-5010-5p hsa-miR-5011-3p hsa-miR-5011-5p hsa-miR-502-3p hsa-miR-502-5p hsa-miR-503-3p hsa-miR-503-5p hsa-miR-504-3p hsa-miR-504-5p hsa-miR-5047 hsa-miR-505-3p
hsa-miR-505-5p hsa-miR-506-3p hsa-miR-506-5p hsa-miR-507 hsa-miR-508-3p hsa-miR-508-5p hsa-miR-5087 hsa-miR-5088-3p hsa-miR-5088-5p hsa-miR-5089-3p hsa-miR-5089-5p hsa-miR-509-3-5p hsa-miR-509-3p hsa-miR-509-5p hsa-miR-5090 hsa-miR-5091 hsa-miR-5092 hsa-miR-5093 hsa-miR-5094 hsa-miR-510-3p hsa-miR-510-5p hsa-miR-5100 hsa-miR-511-3p hsa-miR-511-5p hsa-miR-512-3p
hsa-miR-512-5p hsa-miR-513a-3p hsa-miR-513a-5p hsa-miR-513b-3p hsa-miR-513b-5p hsa-miR-513c-3p hsa-miR-513c-5p hsa-miR-514a-3p hsa-miR-514a-5p hsa-miR-514b-3p hsa-miR-514b-5p hsa-miR-515-3p hsa-miR-515-5p hsa-miR-516a-3p hsa-miR-516a-5p hsa-miR-516b-3p hsa-miR-516b-5p hsa-miR-517-5p hsa-miR-5186 hsa-miR-5187-3p hsa-miR-5187-5p hsa-miR-5189-3p hsa-miR-5189-5p hsa-miR-518a-3p hsa-miR-518a-5p
hsa-miR-518b hsa-miR-518c-3p hsa-miR-518c-5p hsa-miR-518d-3p hsa-miR-518d-5p hsa-miR-518e-5p hsa-miR-518f-3p hsa-miR-518f-5p hsa-miR-5190 hsa-miR-5191 hsa-miR-5192 hsa-miR-5193 hsa-miR-5194 hsa-miR-5195-3p hsa-miR-5195-5p hsa-miR-5196-3p hsa-miR-5196-5p hsa-miR-5197-3p hsa-miR-5197-5p hsa-miR-519a-3p hsa-miR-519a-5p hsa-miR-519b-3p hsa-miR-519b-5p hsa-miR-519c-3p hsa-miR-519c-5p
hsa-miR-519d-3p hsa-miR-519d-5p hsa-miR-519e-3p hsa-miR-519e-5p hsa-miR-520a-3p hsa-miR-520a-5p hsa-miR-520b-3p hsa-miR-520c-3p hsa-miR-520c-5p hsa-miR-520d-3p hsa-miR-520d-5p hsa-miR-520e-3p hsa-miR-520f-3p hsa-miR-520f-5p hsa-miR-520g-3p hsa-miR-520g-5p hsa-miR-520h hsa-miR-521 hsa-miR-522-3p hsa-miR-522-5p hsa-miR-523-5p hsa-miR-524-3p hsa-miR-524-5p hsa-miR-525-3p hsa-miR-525-5p
hsa-miR-526a-5p hsa-miR-526b-3p hsa-miR-526b-5p hsa-miR-527 hsa-miR-532-3p hsa-miR-532-5p hsa-miR-539-3p hsa-miR-539-5p hsa-miR-541-3p hsa-miR-541-5p hsa-miR-542-3p hsa-miR-542-5p hsa-miR-543 hsa-miR-544a hsa-miR-544b hsa-miR-545-3p hsa-miR-545-5p hsa-miR-548a-3p hsa-miR-548a-5p hsa-miR-548aa hsa-miR-548ab hsa-miR-548ac hsa-miR-548ad-3p hsa-miR-548ad-5p hsa-miR-548ae-3p
hsa-miR-548ae-5p hsa-miR-548ag hsa-miR-548ah-3p hsa-miR-548ah-5p hsa-miR-548ai hsa-miR-548aj-3p hsa-miR-548aj-5p hsa-miR-548ak hsa-miR-548al hsa-miR-548am-3p hsa-miR-548am-5p hsa-miR-548an hsa-miR-548ao-5p hsa-miR-548ap-3p hsa-miR-548ap-5p hsa-miR-548aq-3p hsa-miR-548aq-5p hsa-miR-548ar-3p hsa-miR-548ar-5p hsa-miR-548as-3p hsa-miR-548as-5p hsa-miR-548at-3p hsa-miR-548at-5p hsa-miR-548au-3p hsa-miR-548au-5p
hsa-miR-548av-3p hsa-miR-548av-5p hsa-miR-548aw hsa-miR-548ax hsa-miR-548ay-3p hsa-miR-548ay-5p hsa-miR-548az-3p hsa-miR-548az-5p hsa-miR-548b-3p hsa-miR-548b-5p hsa-miR-548ba hsa-miR-548bb-3p hsa-miR-548bb-5p hsa-miR-548c-3p hsa-miR-548c-5p hsa-miR-548d-3p hsa-miR-548d-5p hsa-miR-548e-3p hsa-miR-548e-5p hsa-miR-548f-3p hsa-miR-548f-5p hsa-miR-548g-3p hsa-miR-548g-5p hsa-miR-548h-3p hsa-miR-548h-5p
hsa-miR-548i hsa-miR-548j-3p hsa-miR-548j-5p hsa-miR-548k hsa-miR-548l hsa-miR-548m hsa-miR-548n hsa-miR-548o-3p hsa-miR-548o-5p hsa-miR-548p hsa-miR-548q hsa-miR-548s hsa-miR-548t-3p hsa-miR-548t-5p hsa-miR-548v hsa-miR-548w hsa-miR-548x-3p hsa-miR-548x-5p hsa-miR-548y hsa-miR-548z hsa-miR-550a-3-5p hsa-miR-550a-5p hsa-miR-550b-2-5p hsa-miR-551b-5p hsa-miR-552-3p
hsa-miR-552-5p hsa-miR-554 hsa-miR-555 hsa-miR-556-3p hsa-miR-557 hsa-miR-5571-3p hsa-miR-5571-5p hsa-miR-5572 hsa-miR-5579-3p hsa-miR-5579-5p hsa-miR-558 hsa-miR-5580-3p hsa-miR-5580-5p hsa-miR-5581-3p hsa-miR-5581-5p hsa-miR-5582-3p hsa-miR-5582-5p hsa-miR-5583-3p hsa-miR-5583-5p hsa-miR-5584-3p hsa-miR-5584-5p hsa-miR-5585-3p hsa-miR-5585-5p hsa-miR-5586-3p hsa-miR-5586-5p
hsa-miR-5587-3p hsa-miR-5587-5p hsa-miR-5588-3p hsa-miR-5588-5p hsa-miR-5589-3p hsa-miR-5589-5p hsa-miR-559 hsa-miR-5590-3p hsa-miR-5590-5p hsa-miR-5591-3p hsa-miR-5591-5p hsa-miR-561-3p hsa-miR-561-5p hsa-miR-562 hsa-miR-564 hsa-miR-567 hsa-miR-568 hsa-miR-5680 hsa-miR-5681a hsa-miR-5681b hsa-miR-5682 hsa-miR-5683 hsa-miR-5684 hsa-miR-5685 hsa-miR-5688
hsa-miR-5689 hsa-miR-569 hsa-miR-5690 hsa-miR-5691 hsa-miR-5692a hsa-miR-5692b hsa-miR-5692c hsa-miR-5693 hsa-miR-5694 hsa-miR-5695 hsa-miR-5696 hsa-miR-5697 hsa-miR-5698 hsa-miR-5699-3p hsa-miR-5699-5p hsa-miR-570-3p hsa-miR-570-5p hsa-miR-5700 hsa-miR-5701 hsa-miR-5702 hsa-miR-5703 hsa-miR-5706 hsa-miR-571 hsa-miR-572 hsa-miR-573
hsa-miR-5739 hsa-miR-574-3p hsa-miR-574-5p hsa-miR-575 hsa-miR-576-3p hsa-miR-576-5p hsa-miR-577 hsa-miR-578 hsa-miR-5787 hsa-miR-579-3p hsa-miR-580-3p hsa-miR-580-5p hsa-miR-581 hsa-miR-582-3p hsa-miR-582-5p hsa-miR-583 hsa-miR-584-3p hsa-miR-584-5p hsa-miR-585-5p hsa-miR-586 hsa-miR-587 hsa-miR-588 hsa-miR-589-3p hsa-miR-590-3p hsa-miR-590-5p
hsa-miR-591 hsa-miR-592 hsa-miR-593-3p hsa-miR-593-5p hsa-miR-595 hsa-miR-596 hsa-miR-597-3p hsa-miR-597-5p hsa-miR-598-3p hsa-miR-599 hsa-miR-600 hsa-miR-601 hsa-miR-602 hsa-miR-603 hsa-miR-604 hsa-miR-605-3p hsa-miR-605-5p hsa-miR-606 hsa-miR-6069 hsa-miR-607 hsa-miR-6071 hsa-miR-6072 hsa-miR-6073 hsa-miR-6074 hsa-miR-6075
hsa-miR-6076 hsa-miR-6077 hsa-miR-6078 hsa-miR-6079 hsa-miR-608 hsa-miR-6080 hsa-miR-6081 hsa-miR-6082 hsa-miR-6083 hsa-miR-6085 hsa-miR-6086 hsa-miR-6088 hsa-miR-6089 hsa-miR-609 hsa-miR-6090 hsa-miR-610 hsa-miR-612 hsa-miR-6124 hsa-miR-6125 hsa-miR-6126 hsa-miR-6127 hsa-miR-6128 hsa-miR-6129 hsa-miR-613 hsa-miR-6130
hsa-miR-6131 hsa-miR-6132 hsa-miR-6133 hsa-miR-6134 hsa-miR-615-3p hsa-miR-615-5p hsa-miR-616-3p hsa-miR-616-5p hsa-miR-6165 hsa-miR-618 hsa-miR-619-3p hsa-miR-619-5p hsa-miR-620 hsa-miR-621 hsa-miR-622 hsa-miR-623 hsa-miR-624-3p hsa-miR-624-5p hsa-miR-625-3p hsa-miR-625-5p hsa-miR-626 hsa-miR-627-3p hsa-miR-627-5p hsa-miR-628-3p hsa-miR-628-5p
hsa-miR-629-3p hsa-miR-629-5p hsa-miR-630 hsa-miR-631 hsa-miR-632 hsa-miR-633 hsa-miR-634 hsa-miR-635 hsa-miR-636 hsa-miR-637 hsa-miR-638 hsa-miR-639 hsa-miR-640 hsa-miR-641 hsa-miR-642a-3p hsa-miR-642a-5p hsa-miR-642b-3p hsa-miR-642b-5p hsa-miR-643 hsa-miR-644a hsa-miR-645 hsa-miR-646 hsa-miR-647 hsa-miR-648 hsa-miR-649
hsa-miR-6499-3p hsa-miR-6499-5p hsa-miR-650 hsa-miR-6500-3p hsa-miR-6500-5p hsa-miR-6501-3p hsa-miR-6501-5p hsa-miR-6502-3p hsa-miR-6502-5p hsa-miR-6503-3p hsa-miR-6503-5p hsa-miR-6504-3p hsa-miR-6504-5p hsa-miR-6505-3p hsa-miR-6505-5p hsa-miR-6506-5p hsa-miR-6507-3p hsa-miR-6507-5p hsa-miR-6508-3p hsa-miR-6508-5p hsa-miR-6509-3p hsa-miR-6509-5p hsa-miR-651-3p hsa-miR-6510-3p hsa-miR-6510-5p
hsa-miR-6511a-3p hsa-miR-6511a-5p hsa-miR-6511b-3p hsa-miR-6511b-5p hsa-miR-6512-3p hsa-miR-6512-5p hsa-miR-6513-3p hsa-miR-6513-5p hsa-miR-6514-3p hsa-miR-6514-5p hsa-miR-6515-3p hsa-miR-6515-5p hsa-miR-6516-3p hsa-miR-6516-5p hsa-miR-652-3p hsa-miR-652-5p hsa-miR-653-3p hsa-miR-653-5p hsa-miR-654-3p hsa-miR-654-5p hsa-miR-655-3p hsa-miR-655-5p hsa-miR-656-3p hsa-miR-656-5p hsa-miR-657
hsa-miR-658 hsa-miR-659-3p hsa-miR-660-3p hsa-miR-660-5p hsa-miR-661 hsa-miR-662 hsa-miR-663a hsa-miR-663b hsa-miR-664a-3p hsa-miR-664a-5p hsa-miR-664b-3p hsa-miR-664b-5p hsa-miR-665 hsa-miR-670-3p hsa-miR-670-5p hsa-miR-671-5p hsa-miR-6715a-3p hsa-miR-6715b-3p hsa-miR-6715b-5p hsa-miR-6716-5p hsa-miR-6718-5p hsa-miR-6719-3p hsa-miR-6720-3p hsa-miR-6720-5p hsa-miR-6721-5p
hsa-miR-6722-3p hsa-miR-6722-5p hsa-miR-6724-5p hsa-miR-6726-3p hsa-miR-6726-5p hsa-miR-6727-3p hsa-miR-6728-3p hsa-miR-6728-5p hsa-miR-6729-3p hsa-miR-6729-5p hsa-miR-6730-3p hsa-miR-6730-5p hsa-miR-6731-3p hsa-miR-6731-5p hsa-miR-6732-3p hsa-miR-6732-5p hsa-miR-6733-3p hsa-miR-6733-5p hsa-miR-6734-3p hsa-miR-6734-5p hsa-miR-6735-3p hsa-miR-6735-5p hsa-miR-6736-3p hsa-miR-6736-5p hsa-miR-6737-3p
hsa-miR-6737-5p hsa-miR-6738-3p hsa-miR-6738-5p hsa-miR-6739-3p hsa-miR-6739-5p hsa-miR-6740-3p hsa-miR-6740-5p hsa-miR-6741-3p hsa-miR-6741-5p hsa-miR-6742-3p hsa-miR-6742-5p hsa-miR-6743-3p hsa-miR-6743-5p hsa-miR-6744-3p hsa-miR-6744-5p hsa-miR-6745 hsa-miR-6746-3p hsa-miR-6746-5p hsa-miR-6747-3p hsa-miR-6747-5p hsa-miR-6748-3p hsa-miR-6748-5p hsa-miR-6749-3p hsa-miR-6749-5p hsa-miR-675-3p
hsa-miR-675-5p hsa-miR-6750-5p hsa-miR-6751-3p hsa-miR-6751-5p hsa-miR-6752-3p hsa-miR-6752-5p hsa-miR-6753-3p hsa-miR-6753-5p hsa-miR-6754-3p hsa-miR-6754-5p hsa-miR-6755-3p hsa-miR-6755-5p hsa-miR-6756-3p hsa-miR-6756-5p hsa-miR-6757-3p hsa-miR-6757-5p hsa-miR-6758-3p hsa-miR-6758-5p hsa-miR-6759-3p hsa-miR-6759-5p hsa-miR-676-3p hsa-miR-676-5p hsa-miR-6760-3p hsa-miR-6760-5p hsa-miR-6761-3p
hsa-miR-6761-5p hsa-miR-6762-3p hsa-miR-6762-5p hsa-miR-6763-5p hsa-miR-6764-3p hsa-miR-6764-5p hsa-miR-6765-3p hsa-miR-6765-5p hsa-miR-6766-3p hsa-miR-6766-5p hsa-miR-6767-3p hsa-miR-6767-5p hsa-miR-6768-3p hsa-miR-6768-5p hsa-miR-6769a-3p hsa-miR-6769a-5p hsa-miR-6769b-3p hsa-miR-6769b-5p hsa-miR-6770-5p hsa-miR-6771-3p hsa-miR-6771-5p hsa-miR-6772-3p hsa-miR-6772-5p hsa-miR-6773-3p hsa-miR-6773-5p
hsa-miR-6774-5p hsa-miR-6775-5p hsa-miR-6776-3p hsa-miR-6776-5p hsa-miR-6777-3p hsa-miR-6777-5p hsa-miR-6778-3p hsa-miR-6778-5p hsa-miR-6779-3p hsa-miR-6779-5p hsa-miR-6780a-3p hsa-miR-6780a-5p hsa-miR-6780b-3p hsa-miR-6780b-5p hsa-miR-6781-3p hsa-miR-6781-5p hsa-miR-6782-3p hsa-miR-6782-5p hsa-miR-6783-3p hsa-miR-6783-5p hsa-miR-6784-3p hsa-miR-6784-5p hsa-miR-6785-5p hsa-miR-6786-3p hsa-miR-6787-3p
hsa-miR-6787-5p hsa-miR-6788-3p hsa-miR-6788-5p hsa-miR-6789-3p hsa-miR-6789-5p hsa-miR-6790-3p hsa-miR-6790-5p hsa-miR-6791-3p hsa-miR-6791-5p hsa-miR-6792-3p hsa-miR-6792-5p hsa-miR-6793-3p hsa-miR-6794-3p hsa-miR-6794-5p hsa-miR-6795-3p hsa-miR-6795-5p hsa-miR-6796-3p hsa-miR-6796-5p hsa-miR-6797-3p hsa-miR-6797-5p hsa-miR-6798-3p hsa-miR-6798-5p hsa-miR-6799-3p hsa-miR-6799-5p hsa-miR-6800-5p
hsa-miR-6801-3p hsa-miR-6801-5p hsa-miR-6802-3p hsa-miR-6803-5p hsa-miR-6804-3p hsa-miR-6804-5p hsa-miR-6805-3p hsa-miR-6805-5p hsa-miR-6806-3p hsa-miR-6806-5p hsa-miR-6807-3p hsa-miR-6807-5p hsa-miR-6808-3p hsa-miR-6808-5p hsa-miR-6809-3p hsa-miR-6809-5p hsa-miR-6810-3p hsa-miR-6810-5p hsa-miR-6811-3p hsa-miR-6811-5p hsa-miR-6812-3p hsa-miR-6812-5p hsa-miR-6813-5p hsa-miR-6814-3p hsa-miR-6814-5p
hsa-miR-6815-3p hsa-miR-6815-5p hsa-miR-6816-3p hsa-miR-6816-5p hsa-miR-6817-3p hsa-miR-6817-5p hsa-miR-6818-3p hsa-miR-6818-5p hsa-miR-6819-3p hsa-miR-6819-5p hsa-miR-6820-3p hsa-miR-6820-5p hsa-miR-6821-3p hsa-miR-6822-3p hsa-miR-6822-5p hsa-miR-6823-3p hsa-miR-6823-5p hsa-miR-6824-3p hsa-miR-6824-5p hsa-miR-6825-5p hsa-miR-6826-3p hsa-miR-6826-5p hsa-miR-6827-3p hsa-miR-6827-5p hsa-miR-6828-3p
hsa-miR-6828-5p hsa-miR-6829-3p hsa-miR-6829-5p hsa-miR-6830-3p hsa-miR-6830-5p hsa-miR-6831-3p hsa-miR-6831-5p hsa-miR-6832-3p hsa-miR-6832-5p hsa-miR-6833-3p hsa-miR-6833-5p hsa-miR-6834-3p hsa-miR-6834-5p hsa-miR-6835-3p hsa-miR-6835-5p hsa-miR-6836-3p hsa-miR-6836-5p hsa-miR-6837-3p hsa-miR-6837-5p hsa-miR-6838-3p hsa-miR-6838-5p hsa-miR-6839-3p hsa-miR-6840-3p hsa-miR-6840-5p hsa-miR-6841-5p
hsa-miR-6842-3p hsa-miR-6842-5p hsa-miR-6843-3p hsa-miR-6844 hsa-miR-6845-3p hsa-miR-6845-5p hsa-miR-6846-3p hsa-miR-6846-5p hsa-miR-6847-3p hsa-miR-6847-5p hsa-miR-6848-3p hsa-miR-6848-5p hsa-miR-6849-3p hsa-miR-6849-5p hsa-miR-6850-3p hsa-miR-6850-5p hsa-miR-6851-3p hsa-miR-6851-5p hsa-miR-6852-3p hsa-miR-6852-5p hsa-miR-6853-3p hsa-miR-6853-5p hsa-miR-6854-3p hsa-miR-6854-5p hsa-miR-6855-3p
hsa-miR-6855-5p hsa-miR-6856-3p hsa-miR-6856-5p hsa-miR-6857-3p hsa-miR-6857-5p hsa-miR-6858-3p hsa-miR-6858-5p hsa-miR-6859-3p hsa-miR-6859-5p hsa-miR-6860 hsa-miR-6861-3p hsa-miR-6861-5p hsa-miR-6862-3p hsa-miR-6862-5p hsa-miR-6864-3p hsa-miR-6864-5p hsa-miR-6865-3p hsa-miR-6865-5p hsa-miR-6866-3p hsa-miR-6866-5p hsa-miR-6867-3p hsa-miR-6867-5p hsa-miR-6868-3p hsa-miR-6868-5p hsa-miR-6869-3p
hsa-miR-6869-5p hsa-miR-6870-3p hsa-miR-6870-5p hsa-miR-6871-3p hsa-miR-6871-5p hsa-miR-6872-3p hsa-miR-6872-5p hsa-miR-6873-3p hsa-miR-6873-5p hsa-miR-6874-3p hsa-miR-6875-3p hsa-miR-6875-5p hsa-miR-6876-3p hsa-miR-6876-5p hsa-miR-6877-3p hsa-miR-6877-5p hsa-miR-6878-3p hsa-miR-6878-5p hsa-miR-6879-5p hsa-miR-6880-3p hsa-miR-6880-5p hsa-miR-6881-3p hsa-miR-6881-5p hsa-miR-6882-3p hsa-miR-6882-5p
hsa-miR-6883-3p hsa-miR-6883-5p hsa-miR-6884-3p hsa-miR-6884-5p hsa-miR-6885-3p hsa-miR-6885-5p hsa-miR-6886-3p hsa-miR-6887-3p hsa-miR-6887-5p hsa-miR-6888-3p hsa-miR-6888-5p hsa-miR-6889-3p hsa-miR-6889-5p hsa-miR-6890-3p hsa-miR-6890-5p hsa-miR-6891-3p hsa-miR-6891-5p hsa-miR-6892-3p hsa-miR-6892-5p hsa-miR-6893-3p hsa-miR-6893-5p hsa-miR-6894-3p hsa-miR-6894-5p hsa-miR-6895-3p hsa-miR-6895-5p
hsa-miR-7-1-3p hsa-miR-7-2-3p hsa-miR-7-5p hsa-miR-708-3p hsa-miR-708-5p hsa-miR-7106-3p hsa-miR-7106-5p hsa-miR-7107-3p hsa-miR-7107-5p hsa-miR-7108-3p hsa-miR-7108-5p hsa-miR-7109-3p hsa-miR-7109-5p hsa-miR-711 hsa-miR-7110-3p hsa-miR-7110-5p hsa-miR-7111-3p hsa-miR-7111-5p hsa-miR-7112-3p hsa-miR-7112-5p hsa-miR-7113-3p hsa-miR-7113-5p hsa-miR-7114-3p hsa-miR-7114-5p hsa-miR-7150
hsa-miR-7151-3p hsa-miR-7151-5p hsa-miR-7152-3p hsa-miR-7152-5p hsa-miR-7153-3p hsa-miR-7153-5p hsa-miR-7154-3p hsa-miR-7154-5p hsa-miR-7155-3p hsa-miR-7155-5p hsa-miR-7156-3p hsa-miR-7156-5p hsa-miR-7157-3p hsa-miR-7157-5p hsa-miR-7158-3p hsa-miR-7158-5p hsa-miR-7159-3p hsa-miR-7159-5p hsa-miR-7160-3p hsa-miR-7160-5p hsa-miR-7161-3p hsa-miR-7162-3p hsa-miR-7162-5p hsa-miR-744-3p hsa-miR-744-5p
hsa-miR-7515 hsa-miR-758-3p hsa-miR-758-5p hsa-miR-759 hsa-miR-760 hsa-miR-761 hsa-miR-762 hsa-miR-764 hsa-miR-765 hsa-miR-766-3p hsa-miR-766-5p hsa-miR-767-3p hsa-miR-767-5p hsa-miR-769-3p hsa-miR-769-5p hsa-miR-770-5p hsa-miR-7702 hsa-miR-7703 hsa-miR-7704 hsa-miR-7705 hsa-miR-7843-3p hsa-miR-7843-5p hsa-miR-7844-5p hsa-miR-7845-5p hsa-miR-7847-3p
hsa-miR-7848-3p hsa-miR-7849-3p hsa-miR-7850-5p hsa-miR-7851-3p hsa-miR-7852-3p hsa-miR-7853-5p hsa-miR-7854-3p hsa-miR-7855-5p hsa-miR-7856-5p hsa-miR-7974 hsa-miR-7975 hsa-miR-7976 hsa-miR-7977 hsa-miR-7978 hsa-miR-802 hsa-miR-8052 hsa-miR-8053 hsa-miR-8054 hsa-miR-8055 hsa-miR-8056 hsa-miR-8057 hsa-miR-8058 hsa-miR-8059 hsa-miR-8060 hsa-miR-8061
hsa-miR-8062 hsa-miR-8063 hsa-miR-8064 hsa-miR-8066 hsa-miR-8067 hsa-miR-8068 hsa-miR-8069 hsa-miR-8070 hsa-miR-8071 hsa-miR-8072 hsa-miR-8073 hsa-miR-8074 hsa-miR-8075 hsa-miR-8076 hsa-miR-8078 hsa-miR-8079 hsa-miR-8080 hsa-miR-8081 hsa-miR-8082 hsa-miR-8083 hsa-miR-8084 hsa-miR-8085 hsa-miR-8086 hsa-miR-8087 hsa-miR-8088
hsa-miR-8089 hsa-miR-8485 hsa-miR-873-3p hsa-miR-873-5p hsa-miR-874-3p hsa-miR-874-5p hsa-miR-875-3p hsa-miR-875-5p hsa-miR-876-3p hsa-miR-876-5p hsa-miR-877-3p hsa-miR-877-5p hsa-miR-885-3p hsa-miR-885-5p hsa-miR-887-3p hsa-miR-887-5p hsa-miR-888-3p hsa-miR-888-5p hsa-miR-889-3p hsa-miR-889-5p hsa-miR-890 hsa-miR-891a-3p hsa-miR-891a-5p hsa-miR-891b hsa-miR-892a
hsa-miR-892b hsa-miR-892c-3p hsa-miR-892c-5p hsa-miR-9-3p hsa-miR-9-5p hsa-miR-920 hsa-miR-921 hsa-miR-922 hsa-miR-924 hsa-miR-92a-1-5p hsa-miR-92a-2-5p hsa-miR-92a-3p hsa-miR-92b-3p hsa-miR-92b-5p hsa-miR-93-3p hsa-miR-93-5p hsa-miR-933 hsa-miR-934 hsa-miR-935 hsa-miR-936 hsa-miR-937-5p hsa-miR-938 hsa-miR-939-3p hsa-miR-939-5p hsa-miR-940
hsa-miR-941 hsa-miR-942-3p hsa-miR-942-5p hsa-miR-943 hsa-miR-944 hsa-miR-95-5p hsa-miR-9500 hsa-miR-96-3p hsa-miR-96-5p hsa-miR-98-3p hsa-miR-98-5p hsa-miR-99a-5p hsa-miR-99b-3p hsa-miR-99b-5p
